Organism: Mus musculus
Source: RegNetwork

Targets (20):
Rela, Nanog, Hdac1, Mta2, Hdac2, Rnf2, Pou5f1, Sh3gl3, Esrrb, Fosb, Rbbp7, Mbd3, Sall4, Sox2, Tgm2, Tfcp2l1, Set, Chd7, Zfpm1, Runx1

Regulator: Mta1 (metastasis associated 1)
